Structure: blood vessel endothelial cell
Species: Danio rerio
Database: Alliance of Genome Resources curated wild-type expression
Identifier: ZFA:0009036
Synonyms: blood vessel endothelial cells
Parent terms: is a anatomical entity; is a squamous epithelial cell; is a endothelial cell; part of blood vessel endothelium
Child terms with annotated genes: endothelial tip cell (3)
Aspect: zebrafish anatomy

Genes expressed here (36):
- aplnra (apelin receptor a): (Segmentation:14-19 somites, RNA in situ) PMID:26017639
- aplnrb (apelin receptor b): (Segmentation:14-19 somites, RNA in situ) PMID:26017639; (Segmentation:5-9 somites, RNA in situ) PMID:26017639
- cdh5 (cadherin 5): (Segmentation:20-25 somites, RNA in situ) PMID:23698350; (Hatching:Long-pec, RNA in situ) PMID:17646580; 3 more
- cxcr4a (C-X-C motif chemokine receptor 4a): (Segmentation:20-25 somites, RNA in situ) PMID:31156639
- cyp1a (cytochrome P450, family 1, subfamily A): (Pharyngula:Prim-25, RNA in situ) PMID:12151636; (Larval:Day 5, RNA in situ) PMID:12151636; 1 more
- dab2 (DAB adaptor protein 2): (Pharyngula:Prim-5, RNA in situ) PMID:18094332; (Segmentation:20-25 somites, RNA in situ) PMID:18094332
- dll4 (delta like canonical Notch ligand 4): (Pharyngula:Prim-5, RNA in situ) PMID:17251261
- dre-mir-107 (microRNA 107): (Hatching:Long-pec, RNA in situ) PMID:22340502
- dre-mir-221 (microRNA 221): (Hatching:Long-pec, RNA in situ) PMID:22340502
- dre-mir-222 (microRNA 222): (Hatching:Long-pec, RNA in situ) PMID:22340502
- efnb2a (ephrin B2a): (Segmentation:14-19 somites, RNA in situ) PMID:16251212; (Pharyngula:Prim-5, RNA in situ) PMID:22800338; 1 more
- etsrp (ETS1-related protein): (Segmentation:20-25 somites, RNA in situ) PMID:32493965; (Segmentation:14-19 somites, RNA in situ) PMID:25171174; 3 more
- fli1 (Fli-1 proto-oncogene, ETS transcription factor): (Segmentation:10-13 somites, RNA in situ) PMID:25722433; (Hatching:Long-pec, RNA in situ) PMID:22340502; 1 more
- fli1rs (Fli-1 proto-oncogene, ETS transcription factor-related sequence): (Segmentation:14-19 somites, RNA in situ) PMID:25722433
- flt1 (fms related receptor tyrosine kinase 1): (Segmentation:20-25 somites, RNA in situ) PMID:23698350; (Pharyngula:Prim-5, RNA in situ) PMID:17722983
- flt4 (fms related receptor tyrosine kinase 4): (Pharyngula:Prim-5, RNA in situ) PMID:18094332; (Pharyngula:Prim-5, RNA in situ) PMID:17531218; 1 more
- fmnl3 (formin like 3): (Pharyngula:Prim-5, RNA in situ) PMID:22275430
- foxc1a (forkhead box C1a): (Pharyngula:Prim-5, RNA in situ) PMID:19070576
- foxc1b (forkhead box C1b): (Pharyngula:Prim-5, RNA in situ) PMID:19070576
- hey2 (hes related family bHLH transcription factor with YRPW motif 2): (Pharyngula:Prim-5, RNA in situ) PMID:17722983
- hhex (hematopoietically expressed homeobox): (Segmentation:20-25 somites, RNA in situ) PMID:31697936; (Pharyngula:Prim-5, RNA in situ) PMID:31697936
- ilk (integrin linked kinase): (Hatching:Long-pec, RNA in situ) PMID:17646580
- kdr (kinase insert domain receptor (a type III receptor tyrosine kinase)): (Pharyngula:Prim-5, RNA in situ) PMID:17722983
- kdrl (kinase insert domain receptor like): (Segmentation:14-19 somites, RNA in situ) PMID:18377889; (Pharyngula:Prim-5, RNA in situ) PMID:18846223; 13 more
- ldb2a (LIM domain binding 2a): (Segmentation:20-25 somites, RNA in situ) PMID:32493965
- mb (myoglobin): (Adult, immunohistochemistry) PMID:19218513
- notch1b (notch receptor 1b): (Segmentation:20-25 somites, RNA in situ) PMID:28619820
- plvapb (plasmalemma vesicle associated protein b): (Pharyngula:Prim-5, RNA in situ) PMID:18094332
- plxnd1 (plexin D1): (Segmentation:20-25 somites, RNA in situ) PMID:15239959; (Pharyngula:Prim-5, RNA in situ) PMID:15239959; 1 more
- ptgs1 (prostaglandin-endoperoxide synthase 1): (Larval:Day 4, RNA in situ) PMID:12011329
- ptprja (protein tyrosine phosphatase receptor type Ja): (Pharyngula:Prim-15, RNA in situ) PMID:18835554; (Hatching:Long-pec, RNA in situ) PMID:18835554
- ptprjb.1 (protein tyrosine phosphatase receptor type Jb, tandem duplicate 1): (Pharyngula:Prim-15, RNA in situ) PMID:18835554; (Hatching:Long-pec, RNA in situ) PMID:18835554
- runx1 (RUNX family transcription factor 1): (Pharyngula:Prim-15, RNA in situ) PMID:23341543; (Pharyngula:Prim-25, RNA in situ) PMID:23341543; 4 more
- sox18 (SRY-box transcription factor 18): (Pharyngula:Prim-5, RNA in situ) PMID:18032732
- sox7 (SRY-box transcription factor 7): (Segmentation:14-19 somites, RNA in situ) PMID:18377889; (Pharyngula:Prim-5, RNA in situ) PMID:18032732
- yrk (Yes-related kinase): (Pharyngula:Prim-15, RNA in situ) PMID:19504456; (Pharyngula:Prim-5, RNA in situ) PMID:19504456
